# positive regulation of muscle cell differentiation

Organism: Drosophila melanogaster
Source: Gene Ontology annotations
Aspect: biological process
Evidence codes: IMP mutant phenotype

Any process that activates or increases the frequency, rate or extent of muscle cell differentiation.

Genes annotated directly (1):
- mute (muscle wasted): involved in, IMP PMID:20647374

Further genes annotated to more specific terms (3):
DAAM, mir-1, Tm2

Identifier: GO:0051149
Synonyms: up regulation of muscle cell differentiation; up-regulation of muscle cell differentiation; upregulation of muscle cell differentiation
Parent terms: is a positive regulation of cell differentiation; is a regulation of muscle cell differentiation
Regulates: positively regulates muscle cell differentiation
Child terms with annotated genes: positive regulation of striated muscle cell differentiation (3)
